Organism: Rattus norvegicus
Source: miEAA, GO Annotations indirect mature

microRNAs (2):
rno-miR-27a-5p, rno-miR-27a-3p

microRNA set: negative regulation of sequestering of triglyceride (GO:0010891)
